CIT (citron rho-interacting serine/threonine kinase)
Homo sapiens, KEA3, mentha library

Content: binding partners from mentha

Interacting proteins (19):
- RHOA (ras homolog family member A)
- ANG (angiogenin)
- CYLD (CYLD lysine 63 deubiquitinase)
- SPHK1 (sphingosine kinase 1)
- MYL12A (myosin light chain 12A)
- HECW2 (HECT, C2 and WW domain containing E3 ubiquitin protein ligase 2)
- RHOB (ras homolog family member B)
- ANLN (anillin, actin binding protein)
- HGS (hepatocyte growth factor-regulated tyrosine kinase substrate)
- ELAVL1 (ELAV like RNA binding protein 1)
- DISC1 (DISC1 scaffold protein)
- MTNR1A (melatonin receptor 1A)
- RAC1 (Rac family small GTPase 1)
- RND3 (Rho family GTPase 3)
- RHOC (ras homolog family member C)
- ZNF706 (zinc finger protein 706)
- USP28 (ubiquitin specific peptidase 28)
- OBSL1 (obscurin like cytoskeletal adaptor 1)
- EZH2 (enhancer of zeste 2 polycomb repressive complex 2 subunit)
